Experiment (factor, cell type, genome): YY1 H1HESC HG19
Species: Homo sapiens
Database: ChEA3, ENCODE ChIP-seq library
Content: genes bound by the factor in one ENCODE ChIP-seq experiment

Putative targets (1462):
LAMTOR2 AP3M1 AMBP IRF2 TTC33 CERS5 GNAL ZNF655 SPG7 MRPS10 RASSF2 DAPK1 SNAPIN LMTK2 MCM2 CHEK2 SLC50A1 ZNF622 KPNB1 ECI1 SART1 CENPU ZNF839 OTULINL COMMD4
ZNF8 KLC1 STRADA RPF1 KXD1 MRPL21 UBE3D CATSPERG ZC3H18 RANBP10 VPS8 ZNF507 KDM2A BPGM ATP5PO MRPS16 TARS2 TIA1 CDK10 CCDC86 ZNF785 ATP5F1C CTSH SLC37A4 GFER
ALDH2 SLC29A1 TPX2 DDRGK1 ADO KCND3 ZNF783 NEURL2 HSD17B12 FBXO27 DNAJC10 TMEM126A SLC25A51 CIRSR KIAA1586 KBTBD4 DNAJA3 HPS6 TRPC4AP KAT6A ANXA2P2 CPNE4 GEMIN4 FEN1 MRPS11
TUT7 PIAS3 KBTBD8 DSP ARF1 AKR1B1 REXO4 MRPL11 ZDHHC3 ARMC3 DNAAF5 FDX1 CCDC150 CLP1 STRN XBP1 DDX23 ZNF141 ZMYND8 THAP5 BPHL EDAR IFNAR1 ZSCAN30 NOC4L
ASB1 COMT WDR24 DEPDC7 SLAIN1 LONP2 MIR3917 TTC9B CIAO3 OGT KRT19 PPIE MTMR8 L3MBTL2 PLEKHM3 ZNF876P MRPL30 MED15 PEX26 CSTF2 TOM1L1 TMCO6 ZMAT1 PPM1D MKX
WDR35 PLPP6 MCCC1 EIF2B3 PHACTR4 TMEM39A METTL2B GUSB CAND2 SAR1B PDPK1 TPM1 DPF3 ARGLU1 MRPS2 BYSL TOR1B FKRP SRP72 NPM3 MIR4453HG RRN3 CER1 TBPL2 NOTCH2NLA
NACC1 ZCCHC9 MRPS31 CDK5RAP1 PRELID1 LOXL1 RPL39 LUC7L3 SEC22B SCRN2 KDM5B GIT2 ZNF451 CHD2 THSD1P1 SGO1 GATD1 PLD3 NDUFA13 TVP23B EDF1 CD46 MRPL10 PCDHB2 ABLIM3
RBM8A F2RL1 AMN1 VPS11 RALGAPB ZNF25 ATP13A1 SLC36A1 MED1 SLC33A1 MRPS28 CNNM2 RPS27 FASN RPL19 RBM34 MDP1 MON2 KAT2B VTA1 PAK4 RFK TERF2 RAD23B FPGT-TNNI3K
ADCK1 ACBD5 METTL2A SV2A ARFGEF1 FPGT RWDD3 BAG4 LAMTOR1 E4F1 VENTX NUDT16L2P SLC39A11 CACYBP TIGD1 MTCH1 KRI1 GINS1 PIP4K2B OIP5-AS1 FASTKD5 FBXO4 EIF1AD CRBN NDUFS3
ATG4D PRKCSH BCL11A EIF4E2 SEZ6 TERF1 BTF3 PDE4A SH3GL2 NDRG3 NDUFA10 WARS2 TUBG2 ACBD7 SMG8 TMEM179B APOOL ANAPC2 SGPL1 SPAST TUFM PINX1 LRIG1 PCP4 ATP5F1A
DSTYK PKN3 RPTOR RPP30 ZDHHC12 SNX13 ZNF184 DCTN6 RRP15 SYPL1 CABYR ZNF573 CARD8 EID3 ZNF271P PPP2R3C KDM8 IPO11 TRAPPC6A ZFAND3 WRNIP1 ABHD12 KTI12 USP21 TRIM59
IK NFYB ZBTB26 CRAMP1 SLC34A2 SAMD15 SNX6 NOB1 LRGUK ERCC5 KANSL3 MIR9-2HG RFT1 CALR3 PRPF40A RBL1 KIN PPM1E POLG2 NOL10 TRAPPC4 GUSBP1 DHX35 COX8A AHCYL1
POLR1F CLEC16A MANBAL RPL41 NHLRC1 FABP5P3 DPP9 MMACHC MED12L FHIT CCDC88A PCNX1 SGTA RAVER2 MIEF1 XAB2 THADA RPL36 XPO1 RTL6 TXNRD2 CASC2 G2E3 EPS15L1 CCT3
PEX12 ZC3H3 H4C9 RPL8 DDX52 SNHG11 RAD9B ABHD1 NUDT13 RPL13A OPA1 ACBD3 RRP7A ZBTB6 ISOC1 VPS39 KIF16B MRPL46 RPL30 LSG1 ZNF410 ATXN1L RBBP6 PTENP1 ZNF585A
PMM1 NSMCE1 POLR2D PDIA3 POT1 FARSA FAM86HP JMJD7-PLA2G4B GNPTG IFT56 COPS7B CCP110 AAGAB ZNF182 ITCH DPH1 SNRPE MIR1469 NET1 SCNM1 ASTE1 LYSMD1 SPECC1 CALB1 SAE1
ADHFE1 DPPA4 NAPB ZSWIM1 TMEM43 WDR36 DZIP3 UVRAG CLCN7 ELF3 LETMD1 DEPDC1 NPLOC4 PDE8A NLE1 PCYOX1L TBL3 STEAP2 MED4 PEX19 ZNF830 MRPL40 BET1 PFDN1 TSR2
NDUFS6 PRTG TOX4 MPHOSPH6 NEK11 TDP1 SPAG8 QRICH1 SNX19 ADPRS CHCHD10 INTS10 ZNF17 INPP5B TEFM UBA6-DT PURA UBALD1 RAB24 UBL7 TBC1D14 GLRX3 ZNF277 TOPBP1 SBDSP1
RMST NDUFA1 MOCOS ERAL1 TPK1 GEMIN7 HMGXB3 BEX3 UBE3C GALM CDK5RAP2 MRPL18 IARS2 BACE1 HUS1 ZBTB40 BPNT1 MIR611 CCDC51 MRPL22 ZCCHC4 ZNF763 RPL21 UROD NDOR1
MPHOSPH10 SBNO2 GATB GFM2 FBXO34 NDUFB7 TIMM21 GLOD4 NUP54 PPP3CB NDUFB10 NCBP2 SLC7A6OS TK1 PIK3C3 ING3 TFPT USP15 LIG4 ZNF425 PSMD6 ARPP19 HACE1 UBAC2-AS1 MRTO4
SEC23IP DARS2 RSAD1 AQR PLEKHA8 METTL1 PSMG4 COG2 INTS5 CRACR2A PSMA4 DPH3 GSTCD MRPL32 SS18 RPRD1A ELOVL6 NOL11 RRP36 HADHA CENATAC HASPIN ATP6V1G1 PSMD11 ATP9B
YIF1A SEC24C RPL18A EMC1 RPS6KB1 STX18 BTBD2 SKP2 FGF14-IT1 LHPP SLC25A32 TFB1M HBP1 RBSN LRIG2 BMS1P4 TPRA1 FAM86C1P FAM3A SIKE1 NOL12 GPATCH4 SYNPO2 NUCB1 DCAF10
TRMT2A C2CD5 WBP4 CHCHD4 SRP68 RABL3 TMEM134 PIP4K2C SAFB NUP133 COX16 RSRC2 DDX20 CNNM3 CIAPIN1 ZAR1 E2F6 NCK1 EIF3I VPS4B SNHG6 PKD1L2 ZNF747 TMEM41B ZWINT
MRPL39 DET1 AMACR RNASEK CCM2 HECTD3 LRRC36 FNDC3A CCAR2 BBS1 AP1M2 OSBPL11 ACTR3 CHSY1 SDAD1 CLYBL BFAR TCP11L1 ETHE1 SLC14A2 USP3 MED16 CYB5B CALR AP3B1
AFMID PPP1R7 DDX3X RPL37A SSNA1 STAT2 SDHAP3 MAP4 THOC2 PPP4R3B TOB2 ATG16L2 MRPL42 PRKDC B3GLCT BSDC1 SEMA4A TUT4 DTX3L MPI NCAM1 RBM4 PXDNL CLTC POLD3
ARMCX4 NUP88 SBF1 MAEA ARFIP2 UBXN1 JAKMIP2 RABGEF1 PLPPR4 ABRAXAS2 PIN4 KAT2A FAF1 TACC3 SNAPC3 PTAR1 APBA3 EIF3G ZNF346 MIR4442 RNF216 HADHB MTIF2 MTMR1 CCDC25
LENG1 EXOSC1 ACOX3 POLQ ZNF211 DEDD RPE SNHG5 MIR4707 ZBTB4 TCERG1 KIAA0040 PPARGC1B SF3B3 CARS1 MCPH1 IQCC TLE4 LYPLA2 CNN2 GATC GOT2 TMEM69 THUMPD1 PACC1
SCML2 ERI2 CCDC69 PPTC7 MTARC2 ATP5ME MLF2 KNL1 GPS2 ATE1 COPS4 NCAPH2 OMA1 RPL29 GRB14 NBPF10 CASZ1 TPD52L1 PSMC3IP CGB1 FAM13A DNAJB9 GPR160 LIN7C XRN1
CXXC4 MRPL52 RRS1 DDX51 DR1 ACP2 PPIH RAB11A STXBP2 PES1 FCHO2 BTBD7 CFL1 MORN1 CEP295 LRSAM1 AGFG1 FBXO22 GAD2 P4HA1 AKAP10 KIF22 PSMC1 ZCCHC3 CFAP65
NF1 SHPK ZNHIT3 LSM10 SLAIN2 COPS7A MTERF4 SEMA6A EXD3 CDKL3 IRAG1-AS1 TENT5D CCDC167 MXI1 RPLP0 TRMT61B POGLUT1 RPS16 SF3B5 ZNF418 SWSAP1 CDK5RAP3 PMF1-BGLAP SMPD2 RAD1
MAP4K3 NECAP1 RUFY3 WDR83 SKIC8 UQCRQ FOXJ1 MPV17 ARSK MDM2 AP1M1 LNX1 CDKN1B SLC5A6 TAF11 FHIP1B LMBRD2 RIBC2 SNX18 RABAC1 WBP11 ZMAT2 NUFIP1 ST20 RNF115
NUBP1 CCT8 ASH1L PMM2 LINC00526 VASP NUFIP2 ZNF559-ZNF177 USP44 H3C1 CCDC126 PRMT5 TRIM25 MRPL34 OTUD3 ILF2 CCDC180 NIPSNAP2 TIMM17A ZNF585B MAP1S ZNF227 PEX16 ZNF764 WDR48
LARS1 TMEM147 PRPF3 ZNF784 NUBPL IMPACT MED9 NUP107 ZNF569 TMEM128 TUBB4B CHTF8 ULBP3 FAN1 POFUT3 RPL12 ZBBX SF3B2 MAML1 CHN1 NDST3 PRPS1 EXD2 ZNF214 HAUS1
B4GALT4 H2AZ1 PLAAT3 SPAG16 GTPBP10 MCEE ZNF776 RNF216P1 FBXW9 TMED1 SYNGR2 ADH5 ZRSR2 SNX21 TAF8 MBIP NISCH UBR3 PPWD1 PRDM5 ITPR1 TPR PSMG3 NME1-NME2 E2F3
MRPS21 ALG2 SIK3 AP5M1 HAT1 SAP18 PGS1 IMP3 H4C2 NDUFA2 ORC3 DCP1A MARCHF6 TOR1A FBXO31 BET1L SASS6 SERTM1 ECHS1 SLC35A1 NDUFB5 ROMO1 TOMM40L ACCS ZNF552
RPS2 ILF3 TAF1D NFATC2IP LATS2 WASHC2A AP2M1 NPY1R TMEM39B RPS15 E2F4 RLF KRT8 PHOSPHO2 ATP6V0B EEF2KMT CTDSPL2 VPS13D FBXL2 HSD17B4 FBXW5 NAT9 ZSCAN9 LMAN2L MIS18A
HNRNPH1 USP11 LRRIQ3 LRRC27 RPN1 HP1BP3 RDH14 MAP1LC3B OSTC DOCK1 SLC71A1 ALX4 RPRM CORO1B SUMO2 LGALS8-AS1 UBA2 ERBB2 LTBR SCN4B ZNF565 RNF123 COIL RERE SLC35A2
WASHC2EP MAN2B1 KIF9 KYAT1 EXOSC2 SH3GL1 PSMA2 NADK2 SNX5 MARK3 PPP4R2 CENPL TTF1 UBE2Q2P1 MRPS15 CRK CCDC71 ZNF586 DYNC2H1 PNRC2 NAA20 HAUS5 FAM86EP SF3A3 XTBD1
ZFAND1 NELFCD POLR2E LTO1 CSRNP3 CRTC2 MRPL12 MIGA1 ZNF292 BTG1 DNAJC18 UBR2 FHAD1 LRRC73 FDPS TUBGCP5 CIAO1 HIPK1 RNF141 YTHDF3 RPL35A TMPRSS12 FASTKD1 ZDHHC16 TRAPPC3
SEC23A RAB21 CSTF3 SURF2 RPL7A PPP6R2 RRP8 DOLK ST7L TTTY15 TCHP RING1 VWA3B PTCD1 TCN2 ADRA2B HSPE1-MOB4 PRRT3 RPS27L SNX24 STRIP1 ZFR2 GNG10 MMAA TMED9
MRPL15 AMOTL2 NDUFA9 MYO5C USPL1 CHD4 ZFP42 ZBTB21 HNRNPAB KRR1 PRKD1 CUL3 TPRKB MXD3 ARFGEF2 DCTN3 LARS2 DDX46 RGS5 PDS5A ZKSCAN7 ZNF317 EXOSC7 SLC31A2 ITSN2
EFHB POLR1H BCAT2 RPS3A TJAP1 LEPROTL1 HTATSF1 PTPN13 LRRC75B PLA2G6 CCDC169 MRM3 ATP6V0D1 UBR7 INTU DESI2 C1QTNF6 SMAD5 ZNF584 KLHL20 PSMD1 DOLPP1 MRPS27 AKAP9 NIP7
ORC1 DHDH NCOA5 VIRMA AEBP2 SUPT4H1 ZNF285 IPO7 MIOS RRP9 DEF8 ACTL6A MEST NOD1 ABI2 STMN1 ST6GAL2 ZNF883 YIPF3 NAXD FAM86DP PMF1 PCDHGA11 CDC42EP3 IGHMBP2
SPAG5 CSNK2A1 IQCH RASA2 SLC30A6 POLR3B CLDN6 NBEA EBP SNRPA1 HTT JMJD7 RPL13AP5 LSM11 PCSK5 PARP4 RBM15B SURF6 RASSF5 TCTN2 HDAC1 GPKOW LINC01816 CILK1 EIF3D
BTBD3 UFL1 RNF26 SLC25A36 POLR1C RPL7L1 UBAP1 KBTBD3 SUV39H1 MIR1538 TBC1D19 TOMM22 BRK1 PICK1 ADGRV1 DCAF12 SMARCD1 POR UBE2Z RIOK2 NAALAD2 FAM120AOS DDX55 HAUS4 VPS28
CLNS1A KDELR2 RFXANK MCM4 CWC25 CLCN4 INPP5A PDZRN3 ADPGK PDS5B SOD1 TNKS2 ZNF513 SNRPF WASF2 NUP188 TMEM131 SAXO6 CHMP1B HERPUD2 UBA6 SGSM3 NOP14 PRMT7 CCDC71L
CCDC6 SACK1D DSG2 KLHL18 CNIH4 AGPS ALG9 HNRNPA1L2 SCRN3 ZBED5 TRMT44 PSMD4 CRADD EIF5A ZNHIT6 MRPL44 MARCHF7 METTL22 TMEM198 UBFD1 COMTD1 H1-4 MAPK6 SP3 MRPS14
SYP FAM86FP SLC25A16 TSC1 GFM1 PEX5L CDT1 CDC23 RIT1 RPL34 GIPC2 REEP5 TSPAN12 HARS2 TYW1 SNRNP48 RNF113A MARCKSL1 ZNF621 LRAT PSMC5 GLT8D1 TAB1 RPL21P28 ZNF197
RFC2 XKR4 DAB1 DMAP1 NDUFA3 AFG2B ALYREF PCNA NDUFAB1 POFUT2 DPP8 ZKSCAN4 GNB2 BTAF1 ABT1 NME1 QTRT2 ZNF226 INTS1 COQ5 DPM3 PYCR2 DNAJA2 ZNF160 DGAT1
ENDOD1 SSBP1 MRPS24 MRM2 VPS72 ST3GAL3 POLRMT SLC25A12 GTF2H1 PRSS50 ALDH1B1 TRIP4 TP53 MRPL28 NRCAM GSPT2 KAT8 DDX47 SMPDL3B TOMM7 SYTL2 SFRP2 ADAMTS15 MORC4 HSPA4L
CIBAR1-DT ENTREP3 TMEM135 ATP6AP1 HERC3 ATL2 BCLAF1 CHCHD1 QRSL1 GSTM1 GTF3C4 NAT10 PGAM1 NRM LAMP1 HSF1 RPL31 RPL26 PLPP7 LSM1 NDUFV3 SIRT2 RCAN2 SBDS TTC32
GTF2A1 CLN3 THOC1 SLC6A11 NUP153 CCDC13 RAB9A BIRC5 NUDT21 METTL3 GDI2 YBX3 RPA2 BIVM AFTPH ATP5IF1 FNTA SPEF1 MAP2K5 REXO1 DNALI1 SIRT1 POU3F2 VPS25 TLN1
MED28 ZNF331 COMMD1 SFSWAP LRRC41 ZNF408 HIGD2B CPSF7 TMEM203 SLC12A5 SARNP NDUFAF1 ZNF767P FIBP DIP2B EIF5 LIX1 SLC7A5P2 RAB1B ITGA1 FAM234B ZNF230 ALKBH4 SUPT3H STYK1
PSMG3-AS1 SNAR-G1 IWS1 DDX50 RPL11 ZCRB1 CCDC138 TPH2 GABARAPL2 SNX4 HSPE1 LRCH3 MIR632 PARL KRAS RANGAP1 ANAPC11 ZNF677 SAP30BP TTLL1 ECH1 POLDIP2 SPATA20 THAP7 PDCD5
MAU2 PCDH7 H4C16 PPP1CC SETX MRPL19 ZNF462 TMEM214 IDH3G MFN1 RACGAP1 RALGAPA1 CEP350 BCCIP GLP1R BCAS2 CWC22 PIGA PON2 ATN1 UBOX5 AARS2 CRLS1 TACO1 PCNP
MAP3K4 LRRC47 PCMTD1 EXOSC4 CASC3 SCLT1 ADSL UBR5 DHX33 GOSR1 POGLUT2 UGT3A2 CGRRF1 TEX9 RBM28 FBXO21 WDFY1 AP1B1 VPS13B EIF2S3 VMA12 HACD2 SNHG12 AGBL3 CEP72
UTP20 RAD54L COA7 ZPR1 PDE12 TMEM167B GCN1 UBE2O PURPL GGCX ENGASE PRCC ZNF90 CCN2 LMNB2 RPS3 DNAJA1 MNAT1 KAT6B OSGIN2 DHX8 RARS2 CCNK POFUT1 PREB
AMOTL1 RANBP2 SLC35G1 CSRNP2 INTS9 ATP5F1E ZNF207 TRIAP1 PET117 RNF4 RBM23 NOLC1 CAPZA1 MIPEP GNPAT SLC35A3 KCTD5 BBS4 EEF1AKMT2 CPD EMC2 GPSM2 ARV1 RSPH9 EPS8
NEMP1 GDAP1L1 SLC15A4 CRKL PFDN5 CCDC121 PGBD1 N4BP1 ADAT2 GLIPR1L2 NFS1 TAF4B TMF1 LPCAT3 ERICH6 CHCHD5 H2AC17 ZNF326 PRDM4 ZFYVE26 CCDC28A EXOC5 ITFG1 SNRPB2 EXOSC3
MIER2 RHOF PPHLN1 SPTLC1 GGA2 TIMM10B CCDC169-SOHLH2 CCT6B HSD17B10 RPS4X RPL35 ELP3
